Organism: Homo sapiens
Source: Enrichr library BioPlex 2017
Set type: proteins that physically interact with the named protein or belong to its complex
Resource: http://bioplex.hms.harvard.edu/

Genes (20):
AP5B1 ARHGEF1 CANX FOXF2 HSPA5 JMJD4 MSTO1 MTO1 OS9 PIK3C2A PRMT2IP SLC25A5 STC2 STIL TRIM65 TRMT44 TROAP TUBA4A TUBB4A WDR74

Set: CCNJL
